Gene list: acanthocytosis
Species: Homo sapiens
Database: Harmonizome dataset HPO Gene-Disease Associations
Description: Acanthocytosis is a type of poikilocytosis characterized by the presence of spikes on the cell surface. The cells have an irregular shape resembling many-pointed stars. (Human Phenotype Ontology, HP_0001927)
Link: http://compbio.charite.de/hpoweb/showterm?id=HP:0001927
Set type: phenotype
Association: gene-phenotype associations by mapping disease genes to disease phenotypes
Measurement: association by data aggregation

Genes (9):
- SLC4A1 (solute carrier family 4 member 1 (Diego blood group))
- PANK2 (pantothenate kinase 2)
- SC5D (sterol-C5-desaturase)
- MTTP (microsomal triglyceride transfer protein)
- XK (X-linked Kx blood group antigen, Kell and VPS13A binding protein)
- GATA1 (GATA binding protein 1)
- VPS13A (vacuolar protein sorting 13 homolog A)
- APOB (apolipoprotein B)
- CYP4F22 (cytochrome P450 family 4 subfamily F member 22)
